Gene set: GOMF_OXIDOREDUCTASE_ACTIVITY_ACTING_ON_PAIRED_DONORS_WITH_INCORPORATION_OR_REDUCTION_OF_MOLECULAR_OXYGEN_REDUCED_IRON_SULFUR_PROTEIN_AS_ONE_DONOR_AND_INCORPORATION_OF_ONE_ATOM_OF_OXYGEN
Species: Mus musculus
Database: MSigDB 2026.2.Mm, GO molecular function
Description: oxidoreductase activity, acting on paired donors, with incorporation or reduction of molecular oxygen, reduced iron-sulfur protein as one donor, and incorporation of one atom of oxygen
Exact source: GO:0016713

Members (18):
Coq6 Cyp11a1 Cyp11b1 Cyp11b2 Cyp27a1 Cyp27b1 Cyp4a10 Cyp4a12a Cyp4a12b Cyp4a14 Cyp4a29 Cyp4a30b Cyp4a31 Cyp4a32 Cyp4f14 Cyp4f15 Cyp4f40 Fdx1
